Gene list: defenses
Species: Homo sapiens
Database: Harmonizome dataset GeneRIF Biological Term Annotations
Set type: biological term
Association: gene-biological term associations from literature-supported statements describing functions of genes
Measurement: association by literature curation

Genes (47):
ABL1, APOBEC3C, APOBEC3G, BCR, BLMH, BST2, BTG2, BTLA, CAMP, CC2D1A, CFH, CHRNA7, CREBBP, CTSG, CXCL9, DEFB4A, EGFR, EP300, G6PD, GPX1, HLA-E, IFNB1, IL1B, IL22, IRF3,
IRF5, LCN2, MAVS, MBL2, MIR200B, MIR200C, MSRA, NFE2L2, NFKB1, NOD1, OLR1, PPARG, PPP1R1B, SIRT1, SLC11A1, SOD1, SOD2, STAT1, STING1, TLR3, TLR4, TNFRSF14
